microRNA set: TMEM43
Species: Homo sapiens
Database: miEAA, miRTarBase mature

microRNAs (52):
hsa-miR-103a-3p, hsa-miR-124-3p, hsa-miR-1252-5p, hsa-miR-142-5p, hsa-miR-143-5p, hsa-miR-15b-5p, hsa-miR-16-5p, hsa-miR-1910-5p, hsa-miR-2115-5p, hsa-miR-3125, hsa-miR-320a-3p, hsa-miR-320b, hsa-miR-320c, hsa-miR-320d, hsa-miR-340-5p, hsa-miR-342-5p, hsa-miR-3650, hsa-miR-3916, hsa-miR-4261, hsa-miR-4264, hsa-miR-4429, hsa-miR-4476, hsa-miR-4496, hsa-miR-4505, hsa-miR-4533,
hsa-miR-455-3p, hsa-miR-4651, hsa-miR-4664-5p, hsa-miR-4731-5p, hsa-miR-4753-3p, hsa-miR-4768-5p, hsa-miR-5590-3p, hsa-miR-5787, hsa-miR-608, hsa-miR-627-3p, hsa-miR-6499-3p, hsa-miR-651-3p, hsa-miR-6737-5p, hsa-miR-6747-5p, hsa-miR-6758-5p, hsa-miR-6776-5p, hsa-miR-6809-3p, hsa-miR-6812-5p, hsa-miR-6819-5p, hsa-miR-6833-3p, hsa-miR-6856-5p, hsa-miR-6859-5p, hsa-miR-6876-5p, hsa-miR-7-5p, hsa-miR-7155-5p,
hsa-miR-7977, hsa-miR-9-3p
